Organism: Bos taurus
Source: Gene Ontology annotations
Aspect: biological process
Evidence codes: IEA electronic annotation

Genes annotated directly: involved in, IEA (4):
- EDN1 (endothelin 1)
- EDNRA (endothelin receptor type A)
- PROM1 (prominin 1)
- PTPRO (protein tyrosine phosphatase receptor type O)

Further genes annotated to more specific terms (3):
- NPHS1 (NPHS1 adhesion molecule, nephrin)
- NOTCH2 (notch receptor 2)
- JAG1 (jagged canonical Notch ligand 1)

GO term: podocyte differentiation
The process in which a relatively unspecialized cell acquires specialized features of a glomerular visceral epithelial cell. A glomerular visceral epithelial cell is a specialized epithelial cell that contains 'feet' that interdigitate with the 'feet' of other glomerular epithelial cells.
Identifier: GO:0072112
Synonyms: glomerular visceral epithelial cell differentiation
Parent terms: is a renal filtration cell differentiation; is a glomerular epithelial cell differentiation
Child terms with annotated genes: podocyte development (3)
